# ZNF211 (zinc finger protein 211)

Organism: Homo sapiens
Source: TransmiR v3, ChIP-seq

Level 1: binding at a predicted promoter (2):
- hsa-mir-12114
- hsa-mir-12136
